GO term: L-tyrosine catabolic process
Species: Bos taurus
Database: Gene Ontology annotations
Description: The chemical reactions and pathways resulting in the breakdown of L-tyrosine.
Identifier: GO:0006572
Synonyms: tyrosine breakdown; tyrosine catabolism; tyrosine degradation
Parent terms: is a amino acid catabolic process; is a aromatic amino acid catabolic process; is a proteinogenic amino acid catabolic process
Aspect: biological process
Evidence codes: IBA biological aspect of ancestor; IEA electronic annotation; ISS sequence or structural similarity

Genes annotated directly (5):
- FAH (fumarylacetoacetate hydrolase): involved in, IBA; IEA
- HGD (homogentisate 1,2-dioxygenase): involved in, IEA
- HPD (4-hydroxyphenylpyruvate dioxygenase): involved in, ISS; IBA; IEA
- IL4I1 (interleukin 4 induced 1): involved in, IEA
- TAT (tyrosine aminotransferase): involved in, ISS; IBA
